oxidoreductase complex
Homo sapiens, Harmonizome dataset GO Cellular Component Annotations 2015

Any protein complex that possesses oxidoreductase activity. (Gene Ontology, GO_1990204)

Link: http://amigo.geneontology.org/amigo/term/GO:1990204
Set type: cellular component

Genes (90):
NDUFA10 UQCRC2 NDUFC1 NDUFB5 NDUFS1 BCKDHA CYBA SNCA NDUFS7 UQCRFS1 MT-ND4 PDK2 SDHA GMPR2 NDUFAF1 COXFA4 UQCRC1 OGDHL NDUFAB1 MT-ND1 NDUFB10 NDUFV2 NDUFV1 P4HA1 NCF1
NDUFS5 BCKDHB NDUFC2 DBT PDHA1 NDUFB4 PDK1 GPD1L NDUFS6 NDUFA11 NDUFB8 NDUFV3 PARK7 NDUFA2 NOXA1 NCF2 NDUFB9 NDUFA9 NCF4 UQCRB DLAT NDUFB6 NDUFA3 P4HB NDUFS2
NDUFA5 SDHB PDHB NOX4 SDHD GCSH NDUFS3 NDUFB11 NDUFA13 BCS1L NDUFB3 NDUFB1 MT-ND3 NDUFB7 NOX3 MT-CYB GMPR SDHC MT-ND4L NDUFA7 DLST NDUFA12 DHTKD1 GPD1 NDUFS8
NOXO1 CYBB NDUFA6 NDUFA1 OGDH MT-ND2 GPD2 NDUFS4 UQCR10 NOX1 BCKDK P4HA2 NDUFA8 NDUFB2 MT-ND5
